Organism: Homo sapiens
Source: Harmonizome dataset GAD Gene-Disease Associations
Set type: disease
Association: gene-disease associations curated from genetic association studies
Measurement: genetic association by data aggregation from genome-wide association and other genetic association studies

Genes (16):
ACE, ADD1, AGT, AGTR1, APOB, APOC3, CBS, CETP, CYP11B2, F2, ITGA2B, MTHFR, PON1, PON2, SELE, TLR4

Gene set: intima-media thickness
disease cluster belonging to disease group cardiovascular (Genetic Association Database)
